GO term: phenanthrene-9,10-epoxide hydrolase activity
Species: Mus musculus
Database: Gene Ontology annotations
Description: Catalysis of the reaction: phenanthrene-9,10-oxide + H2O = trans-9,10-dihydrodiolphenanthrene.
Identifier: GO:0019119
Parent terms: is a phenanthrene-epoxide hydrolase activity
Aspect: molecular function
Evidence codes: ISO sequence orthology

Genes annotated directly (1):
- Akr7a5 (aldo-keto reductase family 7, member A5): enables, ISO
